carboxyl-O-methyltransferase activity
Schizosaccharomyces pombe, Gene Ontology annotations

Catalysis of the transfer of a methyl group to the carboxyl group of an acceptor molecule to form a methyl ester.

Identifier: GO:0010340
Parent terms: is a O-methyltransferase activity
Child terms with annotated genes: protein carboxyl O-methyltransferase activity (3)
Aspect: molecular function
Evidence codes: EXP inferred from experiment

Genes annotated directly (1):
- cmt1 (catechol O-methyltransferase 1): enables, EXP PMID:31053915

Further genes annotated to more specific terms (3):
- mam4 (protein-S isoprenylcysteine O-methyltransferase Mam4)
- pcm2 (protein-L-isoaspartate O-methyltransferase Pcm2)
- ppm1 (leucine carboxyl methyltransferase Ppm1)
